GO term: phosphodiesterase decapping endonuclease activity
Species: Canis lupus familiaris
Database: Gene Ontology annotations
Description: Catalysis of the removal of the cap from an unmethylated 5'-end capped RNA resulting in the release of the entire cap structure (GpppN) and a 5' monophosphorylated RNA.
Identifier: GO:1990174
Parent terms: is a RNA endonuclease activity producing 5'-phosphomonoesters, hydrolytic mechanism
Aspect: molecular function
Evidence codes: IBA biological aspect of ancestor; IEA electronic annotation

Genes annotated directly (1):
- NUDT16 (nudix hydrolase 16): enables, IBA; IEA
